Organism: Homo sapiens
Source: Enrichr library DepMap CRISPR GeneDependency CellLines 2023
Set type: genes whose CRISPR knockout reduces the fitness of a cancer cell line
Resource: https://depmap.org/

Genes (332):
YEATS2, TUBB4B, HTRA2, INTS4, RPS10, ATP5PO, KRTAP21-1, LDLR, PTAR1, ANKRD52, TOX4, BCAP31, ACOX1, AQP7, TACC3, DUXA, HSD17B10, MIB1, ATIC, FAF2, VTI1B, NUP58, RABL2A, SMG1, SMARCA2,
MBTPS2, PEX5, SLC35B2, DNAJB6, GLMN, NAA35, CIP2A, RNASEK, MRPL3, PPIH, FERMT2, ORC3, DOLK, DIDO1, PSME3, STN1, ITGAV, PRRC2A, SLC7A5, MED24, PALB2, CAMLG, ARMC5, EEF1A1, NAA30,
PMVK, SSBP3, RPS2, TOR2A, MTHFD1, DET1, SVBP, DPH1, RRP36, ICE2, OR4C46, UBC, YME1L1, PIK3R4, RPL36A, SREBF1, CTDNEP1, COG2, FAM86B2, RRN3, XRCC2, TYRO3, CHTF18, BLTP2, MED10,
C9orf78, TIMM8A, DICER1, RANBP3, NSMCE1, GMNN, BET1, CHCHD3, SNRPA, UBIAD1, WARS2, AMY2A, MED7, PTDSS1, ACSL3, TAF13, RBM27, PEX6, EPC1, SFR1, TSEN34, RPIA, FOXM1, POLR3D, GET4,
DDX1, SOWAHC, GOLGA8R, FURIN, MTX2, ALDOC, MRPL20, CDK6, UMPS, PUM1, FARS2, THRAP3, REV3L, MRPL9, ADAT3, TAFAZZIN, VPS16, CIT, RTTN, PNKP, ZNF658, NR2C2AP, CHTF8, TAF6L, KLF10,
MICOS10, RRAGC, NSUN4, TEN1, RCC1L, ADSS2, NME2, LARS2, MIMS1, TAF4, LCE2C, GOLGA6D, PDCD5, COASY, VAC14, TSGA10IP, PEX1, RAD51B, RPL35A, LMNA, MRPL12, AARS2, MRPS18B, UQCR10, STRIP1,
GPI, EIF5AL1, XYLT2, CA5A, DHX30, RPL7L1, AASDHPPT, RPL6, POM121, TRMT61A, HSD17B4, RASA4, GET1, SUMO2, SRRD, GART, TAPT1, HNF1B, DROSHA, CERS2, ADAT2, FPGS, MED25, HUS1, NIPBL,
PRDM10, FIG4, TKT, ARF1, ATMIN, SNRNP48, SMS, TFAP4, FOXA2, ABHD17A, ATP5PF, FUBP1, TOMM70, RPSA, AHCYL1, MED15, SLC33A1, SYNCRIP, MAPKAP1, RGP1, VMA21, OST4, PEX10, ARID2, SDHAF2,
CUL2, NFYA, PTBP1, MRPL17, TRMT6, CAD, GFM1, PEX26, MED19, DSTN, TRMT10C, TMX2, EIF1AY, KRTAP10-9, GGNBP2, RPL21, TMSB10, RNF40, HNRNPA2B1, MRPL14, RARS2, NFE2L2, IRS2, PRORP, USP17L13,
MRPL48, MCMBP, RICTOR, IDH3A, PHF12, MICOS13, RTRAF, PRUNE1, TEFM, SLC20A1, MPRIP, ATXN10, ATP5ME, RBM33, CBX1, ATP5MG, LRRC37A2, ZFX, EP300, THOC6, UBE4B, LST1, COX6B1, STT3A, WAC,
TWNK, ARPC2, EAF1, UTP14A, HSPA14, MRPL28, FOXK1, ENO1, MTCH2, GGT1, IMPDH2, SNRPD3, KRT8, IGF1R, RNF168, DNLZ, SPRR1B, RPL23A, RAB1A, CEP55, FCGR1A, COG4, AIFM1, DPH2, FKBP1A,
NRDC, ZBTB7B, ARHGAP11A, RABGEF1, TADA3, GOLGA6L6, WDR70, UBR5, PARS2, PDCD6IP, CCND3, UAP1, GRAP, CDK13, NPM1, UXS1, CWC25, ATG9A, PEX13, PXN, COP1, RPL13A, AACS, BRAP, MED16,
ITGB5, PFAS, LCE1F, PPIP5K2, TADA2A, TMEM11, MIOS, WDR36, LAGE3, CTC1, MRPS7, ZNF705B, HEMK2, PRCC, TAF1D, TPRKB, GTF3C6, MRE11, PRAMEF18, NASP, MRPL16, HSF1, RPL15, NAF1, CAND1,
PIK3CA, PTTG1, GJA3, IMMT, NUTM2A, PPA2, CDS2

Set: NCI-H2023
